# atrial fibrillation

Organism: Rattus norvegicus
Source: Alliance of Genome Resources disease annotations
Evidence codes: IEA electronic annotation; IEP expression pattern

A heart conduction disease that is characterized by uncoordinated electrical activity in the heart's upper chambers (the atria), which causes the heartbeat to become fast and irregular and has symptoms palpitations, weakness, fatigue, lightheadedness, dizziness, confusion, shortness of breath and chest pain.

Associated genes (59):
- Ace (angiotensin I converting enzyme): implicated via orthology, IEA based on ACE (Hsa)
- Ager (advanced glycosylation end product-specific receptor): marker via orthology, IEA based on AGER (Hsa)
- Agt (angiotensinogen): implicated via orthology, IEA based on AGT (Hsa)
- Agtr1a (angiotensin II receptor, type 1a): marker via orthology, IEA based on AGTR1 (Hsa)
- Agtr1b (angiotensin II receptor, type 1b): marker via orthology, IEA based on AGTR1 (Hsa)
- Agxt2 (alanine-glyoxylate aminotransferase 2): implicated via orthology, IEA based on AGXT2 (Hsa)
- Alb (albumin): marker via orthology, IEA based on ALB (Hsa)
- Ank2 (ankyrin 2): implicated via orthology, IEA based on ANK2 (Hsa)
- Apln (apelin): marker via orthology, IEA based on APLN (Hsa)
- Cand2 (cullin-associated and neddylation-dissociated 2 (putative)): implicated via orthology, IEA based on CAND2 (Hsa)
- Cd36 (CD36 molecule): marker via orthology, IEA based on CD36 (Hsa)
- Cd40 (CD40 molecule): marker via orthology, IEA based on CD40 (Hsa)
- Cdkn1a (cyclin-dependent kinase inhibitor 1A): marker via orthology, IEA based on CDKN1A (Hsa)
- Crp (C-reactive protein): marker via orthology, IEA based on CRP (Hsa)
- Edn1 (endothelin 1): marker via orthology, IEA based on EDN1 (Hsa)
- Flt1 (Fms related receptor tyrosine kinase 1): marker via orthology, IEA based on FLT1 (Hsa)
- Gata5 (GATA binding protein 5): implicated via orthology, IEA based on GATA5 (Hsa)
- Gja1 (gap junction protein, alpha 1): marker via orthology, IEA based on GJA1 (Hsa) | marker, IEP PMID:11527649
- Gja5 (gap junction protein, alpha 5): marker via orthology, IEA based on GJA5 (Hsa)
- Gp6 (glycoprotein 6): marker via orthology, IEA based on GP6 (Hsa)
- Gpx3 (glutathione peroxidase 3): marker via orthology, IEA based on GPX3 (Hsa)
- Gsn (gelsolin): implicated via orthology, IEA based on GSN (Hsa)
- H19 (H19 imprinted maternally expressed transcript): marker via orthology, IEA based on H19 (Hsa)
- Hgf (hepatocyte growth factor): marker via orthology, IEA based on HGF (Hsa)
- Hif1a (hypoxia inducible factor 1 subunit alpha): marker via orthology, IEA based on HIF1A (Hsa)
- Il2 (interleukin 2): marker via orthology, IEA based on IL2 (Hsa)
- Il6 (interleukin 6): marker via orthology, IEA based on IL6 (Hsa)
- Isl1 (ISL LIM homeobox 1): implicated via orthology, IEA based on ISL1 (Hsa)
- Itgam (integrin subunit alpha M): marker via orthology, IEA based on ITGAM (Hsa)
- Kcne1 (potassium voltage-gated channel subfamily E regulatory subunit 1): implicated via orthology, IEA based on KCNE1 (Hsa)
- Kcne2 (potassium voltage-gated channel subfamily E regulatory subunit 2): implicated via orthology, IEA based on KCNE2 (Hsa)
- Kcnj2 (potassium inwardly-rectifying channel, subfamily J, member 2): marker via orthology, IEA based on KCNJ2 (Hsa)
- Kcnj5 (potassium inwardly-rectifying channel, subfamily J, member 5): implicated via orthology, IEA based on KCNJ5 (Hsa)
- Kcnq1 (potassium voltage-gated channel subfamily Q member 1): implicated via orthology, IEA based on KCNQ1 (Hsa)
- Mir29a (microRNA 29a): marker via orthology, IEA based on MIR29A (Hsa)
- Mir29b1 (microRNA 29b-1): marker via orthology, IEA based on MIR29B1 (Hsa)
- Mmp1 (matrix metallopeptidase 1): marker via orthology, IEA based on MMP1 (Hsa)
- Mmp1b (matrix metallopeptidase 1b (interstitial collagenase)): marker via orthology, IEA based on MMP1 (Hsa)
- Mmp2 (matrix metallopeptidase 2): marker via orthology, IEA based on MMP2 (Hsa)
- Mmp3 (matrix metallopeptidase 3): implicated via orthology, IEA based on MMP3 (Hsa)
- Mmp9 (matrix metallopeptidase 9): marker via orthology, IEA based on MMP9 (Hsa)
- Ppbp (pro-platelet basic protein): marker via orthology, IEA based on PPBP (Hsa)
- Ptgir (prostaglandin I2 receptor): marker via orthology, IEA based on PTGIR (Hsa)
- Pth (parathyroid hormone): marker via orthology, IEA based on PTH (Hsa)
- Rbm20 (RNA binding motif protein 20): implicated via orthology, IEA based on Rbm20 (Mmu)
- Ren (renin): marker via orthology, IEA based on REN (Hsa)
- Robo1 (roundabout guidance receptor 1): marker via orthology, IEA based on ROBO1 (Hsa)
- Serpine1 (serpin family E member 1): marker via orthology, IEA based on SERPINE1 (Hsa)
- Slc8a1 (solute carrier family 8 member A1): implicated via orthology, IEA based on slc8a1a (Dre)
- Slit2 (slit guidance ligand 2): marker via orthology, IEA based on SLIT2 (Hsa)
- Sod1 (superoxide dismutase 1): marker via orthology, IEA based on SOD1 (Hsa)
- Tcf21 (transcription factor 21): implicated via orthology, IEA based on TCF21 (Hsa)
- Tfpi (tissue factor pathway inhibitor): marker, IEP PMID:14610015
- Tgfb1 (transforming growth factor, beta 1): marker via orthology, IEA based on TGFB1 (Hsa)
- Tlr2 (toll-like receptor 2): marker via orthology, IEA based on TLR2 (Hsa)
- Tnf (tumor necrosis factor): marker via orthology, IEA based on TNF (Hsa)
- Ttn (titin): implicated via orthology, IEA based on ttn.2 (Dre)
- Vegfa (vascular endothelial growth factor A): marker via orthology, IEA based on VEGFA (Hsa)
- Vwf (von Willebrand factor): implicated via orthology, IEA based on VWF (Hsa)

Further genes annotated to more specific terms (11):
Abcc9, Kcna5, Myl4, Nkx2-6, Nppa, Nup155, Scn1b, Scn2b, Scn3b, Scn5a, Zfhx3

Identifier: DOID:0060224
Synonyms: A-fib; AFib; atrial fibrillations; auricular fibrillation; auricular fibrillations; persistent atrial fibrillation
Parent terms: is a heart conduction disease; is a Cardiac Arrhythmias
Child terms with annotated genes: familial atrial fibrillation (16)
